regulation of protein catabolic process at postsynapse, modulating synaptic transmission
Rattus norvegicus, Gene Ontology annotations

Any process that modulates synaptic transmission by regulating a catabolic process occurring at a postsynapse.

Identifier: GO:0099576
Parent terms: is a regulation of protein catabolic process; is a postsynaptic modulation of chemical synaptic transmission
Aspect: biological process
Evidence codes: EXP inferred from experiment; IDA direct assay; IEP expression pattern; IMP mutant phenotype; ISO sequence orthology

Genes annotated directly (6):
- Cdh1 (cadherin 1): involved in, IDA (occurs in glutamatergic synapse; occurs in cerebral cortex) PMID:21186356; IEP (occurs in glutamatergic synapse; occurs in cerebral cortex) PMID:21186356; IMP (occurs in glutamatergic synapse; occurs in cerebral cortex) PMID:21186356
- Fbxo2 (F-box protein 2): involved in, ISO
- Mdm2 (MDM2 proto-oncogene): involved in, EXP (occurs in glutamatergic synapse; occurs in hippocampal formation) PMID:14642282; IDA (occurs in glutamatergic synapse; occurs in hippocampal formation) PMID:14642282; IMP (occurs in glutamatergic synapse; occurs in hippocampal formation) PMID:14642282
- Nedd4 (NEDD4 E3 ubiquitin protein ligase): involved in, IDA (occurs in glutamatergic synapse; occurs in hippocampal formation) PMID:21148011; IEP (occurs in glutamatergic synapse; occurs in hippocampal formation) PMID:21148011; IMP (occurs in glutamatergic synapse; occurs in hippocampal formation) PMID:21148011
- Rnf19a (ring finger protein 19A, RBR E3 ubiquitin protein ligase): involved in, ISO
- Usp8 (ubiquitin specific peptidase 8): involved in, IDA (occurs in glutamatergic synapse; occurs in hippocampal formation) PMID:25505317; IEP (occurs in glutamatergic synapse; occurs in hippocampal formation) PMID:25505317; IMP (occurs in glutamatergic synapse; occurs in hippocampal formation) PMID:25505317
